Compound: PD005775
Species: Homo sapiens
Database: Probes & Drugs

Targets (5):
- JAK3 (Janus kinase 3): biochemical pActivity 7.7
- KDR (kinase insert domain receptor): biochemical pActivity 8.7
- LCK (LCK proto-oncogene, Src family tyrosine kinase): biochemical pActivity 9.7
- MAPK14 (mitogen-activated protein kinase 14): biochemical pActivity 8.22
- TEK (TEK receptor tyrosine kinase): biochemical pActivity 8.7
